Organism: Homo sapiens
Source: Enrichr library GO Molecular Function 2026
Set type: genes annotated to a Gene Ontology molecular function
Resource: http://www.geneontology.org/

Genes (41):
AADAC ABHD1 ABHD11 ABHD12 ABHD15 ABHD16A ABHD16B ABHD2 ABHD3 ABHD5 ABHD6 CEL CES1 DAGLA DAGLB DDHD2 FAAH LCAT LDAH LIPA LIPC LIPE LIPF LIPG LIPJ
LIPK LIPM LIPN LPL LYPLA1 LYPLAL1 MGLL NCEH1 PNLIP PNLIPRP1 PNLIPRP2 PNPLA1 PNPLA2 PNPLA3 PNPLA4 PNPLA5

Gene list: Lipase Activity (GO:0016298)
